GO term: protein phosphatase 4 complex
Species: Homo sapiens
Database: Gene Ontology annotations
Description: A protein serine/threonine phosphatase complex formed by the catalytic subunit of protein phosphatase 4 plus one or more regulatory subunits.
Identifier: GO:0030289
Parent terms: is a protein serine/threonine phosphatase complex
Aspect: cellular component
Evidence codes: IBA biological aspect of ancestor; IDA direct assay; IEA electronic annotation; IPI physical interaction; ISS sequence or structural similarity

Genes annotated directly (6):
- PPP4R3C (protein phosphatase 4 regulatory subunit 3C): part of, IBA; IEA
- PPP4R3B (protein phosphatase 4 regulatory subunit 3B): part of, IPI PMID:18614045; IBA; IEA
- PPP4R2 (protein phosphatase 4 regulatory subunit 2): part of, IPI PMID:18614045; IDA PMID:20154705; IEA; IBA
- PPP4R3A (protein phosphatase 4 regulatory subunit 3A): part of, IPI PMID:18614045; IBA; IEA
- PPP4R1 (protein phosphatase 4 regulatory subunit 1): part of, IPI PMID:18715871; ISS
- PPP4C (protein phosphatase 4 catalytic subunit): part of, IPI PMID:18614045; IPI PMID:18715871; IEA
